# nuclear pore complex assembly (GO:0051292)

Organism: Homo sapiens
Source: miEAA, GO Annotations indirect mature

microRNAs (411):
hsa-let-7b-5p, hsa-let-7c-3p, hsa-miR-100-3p, hsa-miR-101-3p, hsa-miR-103a-3p, hsa-miR-106b-3p, hsa-miR-106b-5p, hsa-miR-107, hsa-miR-10a-5p, hsa-miR-10b-5p, hsa-miR-1180-3p, hsa-miR-1184, hsa-miR-1205, hsa-miR-1226-3p, hsa-miR-1227-3p, hsa-miR-122b-3p, hsa-miR-124-3p, hsa-miR-1247-3p, hsa-miR-125a-3p, hsa-miR-125b-5p, hsa-miR-1260a, hsa-miR-1260b, hsa-miR-1264, hsa-miR-1270, hsa-miR-1272,
hsa-miR-1279, hsa-miR-128-3p, hsa-miR-1285-3p, hsa-miR-129-1-3p, hsa-miR-129-2-3p, hsa-miR-129-5p, hsa-miR-1298-5p, hsa-miR-1304-3p, hsa-miR-130a-3p, hsa-miR-130a-5p, hsa-miR-130b-3p, hsa-miR-132-3p, hsa-miR-136-5p, hsa-miR-139-3p, hsa-miR-140-5p, hsa-miR-1468-3p, hsa-miR-1470, hsa-miR-148a-3p, hsa-miR-148b-3p, hsa-miR-149-5p, hsa-miR-151a-3p, hsa-miR-152-3p, hsa-miR-153-3p, hsa-miR-153-5p, hsa-miR-15a-5p,
hsa-miR-15b-5p, hsa-miR-16-5p, hsa-miR-17-3p, hsa-miR-17-5p, hsa-miR-181b-5p, hsa-miR-1827, hsa-miR-183-5p, hsa-miR-186-5p, hsa-miR-188-3p, hsa-miR-18a-3p, hsa-miR-18b-3p, hsa-miR-1910-3p, hsa-miR-1914-3p, hsa-miR-192-3p, hsa-miR-193b-5p, hsa-miR-194-5p, hsa-miR-195-5p, hsa-miR-19a-3p, hsa-miR-19b-3p, hsa-miR-202-5p, hsa-miR-204-3p, hsa-miR-205-3p, hsa-miR-20a-3p, hsa-miR-20a-5p, hsa-miR-20b-5p,
hsa-miR-21-3p, hsa-miR-21-5p, hsa-miR-212-3p, hsa-miR-215-3p, hsa-miR-216a-3p, hsa-miR-216b-5p, hsa-miR-217-5p, hsa-miR-218-5p, hsa-miR-221-3p, hsa-miR-222-3p, hsa-miR-224-5p, hsa-miR-2276-5p, hsa-miR-23a-3p, hsa-miR-23a-5p, hsa-miR-23b-3p, hsa-miR-23b-5p, hsa-miR-23c, hsa-miR-2467-3p, hsa-miR-2681-5p, hsa-miR-2682-3p, hsa-miR-26a-5p, hsa-miR-26b-5p, hsa-miR-27a-3p, hsa-miR-27b-3p, hsa-miR-298,
hsa-miR-29a-5p, hsa-miR-301a-3p, hsa-miR-301b-3p, hsa-miR-30a-3p, hsa-miR-30a-5p, hsa-miR-30c-5p, hsa-miR-30d-3p, hsa-miR-30e-3p, hsa-miR-3148, hsa-miR-3149, hsa-miR-3156-3p, hsa-miR-3158-5p, hsa-miR-3170, hsa-miR-3177-5p, hsa-miR-3183, hsa-miR-3185, hsa-miR-3187-3p, hsa-miR-3187-5p, hsa-miR-3192-3p, hsa-miR-3192-5p, hsa-miR-32-5p, hsa-miR-3202, hsa-miR-320a-3p, hsa-miR-323a-3p, hsa-miR-326,
hsa-miR-329-3p, hsa-miR-330-3p, hsa-miR-330-5p, hsa-miR-337-3p, hsa-miR-338-5p, hsa-miR-339-5p, hsa-miR-33a-3p, hsa-miR-33a-5p, hsa-miR-33b-5p, hsa-miR-340-3p, hsa-miR-34a-5p, hsa-miR-3612, hsa-miR-3613-3p, hsa-miR-3614-5p, hsa-miR-362-3p, hsa-miR-3646, hsa-miR-3650, hsa-miR-3651, hsa-miR-3662, hsa-miR-3663-3p, hsa-miR-3666, hsa-miR-3672, hsa-miR-3680-5p, hsa-miR-3681-3p, hsa-miR-369-3p,
hsa-miR-370-5p, hsa-miR-3714, hsa-miR-374a-5p, hsa-miR-374b-5p, hsa-miR-375-3p, hsa-miR-376c-3p, hsa-miR-377-5p, hsa-miR-378a-5p, hsa-miR-378g, hsa-miR-379-3p, hsa-miR-3914, hsa-miR-3922-5p, hsa-miR-3926, hsa-miR-3927-3p, hsa-miR-3929, hsa-miR-3934-5p, hsa-miR-3940-5p, hsa-miR-3941, hsa-miR-3973, hsa-miR-3976, hsa-miR-3978, hsa-miR-411-3p, hsa-miR-421, hsa-miR-424-5p, hsa-miR-4252,
hsa-miR-4257, hsa-miR-4266, hsa-miR-4274, hsa-miR-4276, hsa-miR-4295, hsa-miR-4300, hsa-miR-4307, hsa-miR-4314, hsa-miR-4324, hsa-miR-4327, hsa-miR-4328, hsa-miR-4330, hsa-miR-4421, hsa-miR-4426, hsa-miR-4432, hsa-miR-4433a-3p, hsa-miR-4438, hsa-miR-4455, hsa-miR-4463, hsa-miR-4469, hsa-miR-4478, hsa-miR-448, hsa-miR-4480, hsa-miR-4485-5p, hsa-miR-4486,
hsa-miR-4496, hsa-miR-4499, hsa-miR-4507, hsa-miR-451b, hsa-miR-4524a-3p, hsa-miR-4524a-5p, hsa-miR-4524b-3p, hsa-miR-4524b-5p, hsa-miR-4529-5p, hsa-miR-4531, hsa-miR-4533, hsa-miR-4537, hsa-miR-454-3p, hsa-miR-455-3p, hsa-miR-455-5p, hsa-miR-4638-5p, hsa-miR-4643, hsa-miR-4646-5p, hsa-miR-4647, hsa-miR-4649-3p, hsa-miR-4650-3p, hsa-miR-4662b, hsa-miR-4667-3p, hsa-miR-4684-5p, hsa-miR-4687-5p,
hsa-miR-4694-3p, hsa-miR-4695-5p, hsa-miR-4696, hsa-miR-4699-3p, hsa-miR-4704-3p, hsa-miR-4715-3p, hsa-miR-4717-3p, hsa-miR-4722-3p, hsa-miR-4722-5p, hsa-miR-4723-3p, hsa-miR-4726-3p, hsa-miR-4755-3p, hsa-miR-4760-3p, hsa-miR-4761-5p, hsa-miR-4762-3p, hsa-miR-4763-5p, hsa-miR-4768-3p, hsa-miR-4769-3p, hsa-miR-4772-3p, hsa-miR-4773, hsa-miR-4775, hsa-miR-4776-3p, hsa-miR-4779, hsa-miR-4786-5p, hsa-miR-4793-3p,
hsa-miR-4795-5p, hsa-miR-4799-5p, hsa-miR-485-5p, hsa-miR-490-3p, hsa-miR-497-5p, hsa-miR-5006-5p, hsa-miR-5007-5p, hsa-miR-5009-5p, hsa-miR-503-5p, hsa-miR-508-5p, hsa-miR-513b-5p, hsa-miR-514a-5p, hsa-miR-5189-5p, hsa-miR-5194, hsa-miR-519d-3p, hsa-miR-520g-3p, hsa-miR-520h, hsa-miR-544a, hsa-miR-545-3p, hsa-miR-548aj-5p, hsa-miR-548aw, hsa-miR-548c-3p, hsa-miR-548f-5p, hsa-miR-548g-5p, hsa-miR-548x-5p,
hsa-miR-552-3p, hsa-miR-5579-3p, hsa-miR-5586-3p, hsa-miR-5591-3p, hsa-miR-5591-5p, hsa-miR-561-3p, hsa-miR-5680, hsa-miR-5691, hsa-miR-5692b, hsa-miR-5692c, hsa-miR-5694, hsa-miR-5696, hsa-miR-5699-3p, hsa-miR-5699-5p, hsa-miR-579-3p, hsa-miR-584-5p, hsa-miR-590-3p, hsa-miR-590-5p, hsa-miR-593-3p, hsa-miR-603, hsa-miR-605-3p, hsa-miR-605-5p, hsa-miR-6068, hsa-miR-607, hsa-miR-6077,
hsa-miR-6081, hsa-miR-6086, hsa-miR-6090, hsa-miR-612, hsa-miR-615-3p, hsa-miR-619-3p, hsa-miR-619-5p, hsa-miR-620, hsa-miR-624-3p, hsa-miR-635, hsa-miR-642a-5p, hsa-miR-644a, hsa-miR-646, hsa-miR-6499-3p, hsa-miR-650, hsa-miR-6500-3p, hsa-miR-6501-3p, hsa-miR-6504-3p, hsa-miR-6506-5p, hsa-miR-6509-5p, hsa-miR-651-5p, hsa-miR-6511a-5p, hsa-miR-6511b-5p, hsa-miR-6512-3p, hsa-miR-6514-3p,
hsa-miR-6516-5p, hsa-miR-652-3p, hsa-miR-656-5p, hsa-miR-663b, hsa-miR-664a-3p, hsa-miR-664b-3p, hsa-miR-665, hsa-miR-668-3p, hsa-miR-6720-5p, hsa-miR-6721-5p, hsa-miR-6726-5p, hsa-miR-6727-3p, hsa-miR-6732-3p, hsa-miR-6738-3p, hsa-miR-6738-5p, hsa-miR-6741-3p, hsa-miR-6746-5p, hsa-miR-6747-5p, hsa-miR-6750-3p, hsa-miR-6769b-3p, hsa-miR-6771-3p, hsa-miR-6771-5p, hsa-miR-6773-3p, hsa-miR-6774-5p, hsa-miR-6778-3p,
hsa-miR-6779-3p, hsa-miR-6781-3p, hsa-miR-6782-5p, hsa-miR-6791-3p, hsa-miR-6800-5p, hsa-miR-6801-5p, hsa-miR-6802-5p, hsa-miR-6805-3p, hsa-miR-6807-3p, hsa-miR-6807-5p, hsa-miR-6808-5p, hsa-miR-6811-5p, hsa-miR-6812-3p, hsa-miR-6815-5p, hsa-miR-6817-5p, hsa-miR-6818-3p, hsa-miR-6827-3p, hsa-miR-6827-5p, hsa-miR-6829-3p, hsa-miR-6831-5p, hsa-miR-6836-3p, hsa-miR-6838-5p, hsa-miR-6839-3p, hsa-miR-6849-3p, hsa-miR-6855-5p,
hsa-miR-6860, hsa-miR-6864-3p, hsa-miR-6865-5p, hsa-miR-6872-3p, hsa-miR-6882-3p, hsa-miR-6884-5p, hsa-miR-6888-5p, hsa-miR-6889-3p, hsa-miR-6890-3p, hsa-miR-6892-3p, hsa-miR-6893-5p, hsa-miR-6894-3p, hsa-miR-6895-3p, hsa-miR-7-5p, hsa-miR-7108-5p, hsa-miR-7151-3p, hsa-miR-7155-5p, hsa-miR-7160-5p, hsa-miR-744-5p, hsa-miR-764, hsa-miR-766-3p, hsa-miR-769-3p, hsa-miR-769-5p, hsa-miR-7702, hsa-miR-7703,
hsa-miR-8055, hsa-miR-8081, hsa-miR-8485, hsa-miR-874-5p, hsa-miR-920, hsa-miR-92a-3p, hsa-miR-92b-3p, hsa-miR-93-5p, hsa-miR-940, hsa-miR-944, hsa-miR-98-5p
